sympathetic neuron axon guidance
Mus musculus, Gene Ontology annotations

The chemotaxis process that directs the migration of a sympathetic neuron axon growth cone to a specific target site in response to a combination of attractive and repulsive cues.

Identifier: GO:0097492
Synonyms: sympathetic neuron axon pathfinding
Parent terms: is a axon guidance
Aspect: biological process
Evidence codes: IGI genetic interaction; IMP mutant phenotype

Genes annotated directly (5):
- Ece1 (endothelin converting enzyme 1): involved in, IMP (part of embryonic heart tube development) PMID:30735130
- Ednra (endothelin receptor type A): involved in, IGI with Plxna4 (part of embryonic heart tube development) PMID:30735130
- Plxna4 (plexin A4): involved in, IGI with Ednra (part of embryonic heart tube development) PMID:30735130
- Mef2c (myocyte enhancer factor 2C): involved in, IMP (part of embryonic heart tube development) PMID:30735130
- Edn1 (endothelin 1): involved in, IMP (part of embryonic heart tube development) PMID:30735130
